# interferon-gamma biosynthetic process

Organism: Homo sapiens
Source: miEAA, miRPathDB GO Biological process mature

microRNAs (1):
hsa-miR-758-3p
